microRNA set: PBXIP1
Species: Homo sapiens
Database: miEAA, miRTarBase mature

microRNAs (9):
hsa-miR-130b-3p, hsa-miR-148a-3p, hsa-miR-17-5p, hsa-miR-20a-5p, hsa-miR-26b-5p, hsa-miR-296-3p, hsa-miR-335-5p, hsa-miR-375-3p, hsa-miR-93-5p
